Organism: Homo sapiens
Source: Harmonizome dataset PFOCR Pathway Figure Associations 2024
Set type: pathway
Association: protein-pathway associations extracted from figures in published literature
Measurement: association by literature curation

Genes (8):
- RAC1 (Rac family small GTPase 1)
- LRP6 (LDL receptor related protein 6)
- GSK3B (glycogen synthase kinase 3 beta)
- CDC42 (cell division cycle 42)
- CTNNB1 (catenin beta 1)
- RHOA (ras homolog family member A)
- APC (APC regulator of Wnt signaling pathway)
- RAF1 (Raf-1 proto-oncogene, serine/threonine kinase)

Set: PMC2649302__F3
Conversations between Wnt/Beta-catenin and MAPK signaling pathways (Pathway Figure Optical Character Recognition, )
Study: PMC2649302
Link: https://pfocr.wikipathways.org/figures/PMC2649302__F3.html
